# neuropeptide receptor binding

Organism: Homo sapiens
Source: Harmonizome dataset GO Molecular Function Annotations 2025
Set type: molecular function
Association: gene-molecular function associations from curated gene annotations
Measurement: association by literature curation

Interacting selectively and non-covalently with a neuropeptide receptor. (Gene Ontology, GO_0071855)

Genes (17):
- UCN2 (urocortin 2)
- UCN3 (urocortin 3)
- GHRH (growth hormone releasing hormone)
- APELA (apelin receptor early endogenous ligand)
- PRLH (prolactin releasing hormone)
- PYY (peptide YY)
- NMU (neuromedin U)
- NTS (neurotensin)
- PARD3 (par-3 family cell polarity regulator)
- SHANK1 (SH3 and multiple ankyrin repeat domains 1)
- PPY (pancreatic polypeptide)
- KISS1 (KiSS-1 metastasis suppressor)
- NPPA (natriuretic peptide A)
- QRFP (pyroglutamylated RFamide peptide)
- APLN (apelin)
- NPY (neuropeptide Y)
- GALP (galanin like peptide)

Link: http://amigo.geneontology.org/amigo/term/GO:0071855
